Organism: Mus musculus
Source: miEAA, GO Annotations indirect mature

microRNAs (2):
mmu-miR-340-5p, mmu-miR-297a-5p

microRNA set: parturition (GO:0007567)
